Organism: Homo sapiens
Source: GenCC gene-disease validity submissions

Genes (1):
- CACNA1I (calcium voltage-gated channel subunit alpha1 I): strong (autosomal dominant, Labcorp Genetics (formerly Invitae)) PMID:33704440

Disease: neurodevelopmental disorder with speech impairment and with or without seizures
Identifier: MONDO:0859313
